# SLC26A6

Organism: Homo sapiens
Source: miEAA, NPInter mature

microRNAs (14):
- hsa-miR-125a-3p
- hsa-miR-125b-1-3p
- hsa-miR-1289
- hsa-miR-150-3p
- hsa-miR-3194-5p
- hsa-miR-3198
- hsa-miR-4309
- hsa-miR-4319
- hsa-miR-432-3p
- hsa-miR-493-3p
- hsa-miR-574-3p
- hsa-miR-631
- hsa-miR-670-3p
- hsa-miR-890
